DESLORATADINE
Homo sapiens, Harmonizome dataset DGIdb Drug Targets 2026

Loratadine in which the ethoxycarbonyl group attached to the piperidine ring is replaced by hydrogen. The major metabolite of loratidine, desloratadine is an antihistamine which is used for the symptomatic relief of allergic conditions including rhinitis and chronic urticaria. It does not readily enter the central nervous system, so does not cause drowsiness. (Chemical Entities of Biological Interest Ontology, CHEBI_291342)

Link: https://dgidb.org/results?searchType=drug&searchTerms=DESLORATADINE
Set type: drug
Association: protein-drug associations by data aggregation and curation
Measurement: association by data aggregation

Genes (2):
- HRH1 (histamine receptor H1)
- PPARD (peroxisome proliferator activated receptor delta)
